# GO0032229 negative regulation of synaptic transmission gabaergic

Organism: Mus musculus
Source: miEAA, miRWalk GO mature

microRNAs (5):
mmu-miR-425-5p, mmu-miR-758-3p, mmu-miR-340-5p, mmu-miR-136-5p, mmu-miR-362-5p
